Organism: Homo sapiens
Source: miEAA, GO Annotations indirect mature

microRNAs (51):
- hsa-miR-92b-3p
- hsa-miR-4713-5p
- hsa-miR-4311
- hsa-miR-3119
- hsa-miR-186-5p
- hsa-miR-326
- hsa-miR-137-3p
- hsa-miR-544a
- hsa-miR-367-3p
- hsa-miR-25-3p
- hsa-miR-378g
- hsa-miR-363-3p
- hsa-miR-26b-5p
- hsa-miR-1224-3p
- hsa-miR-6860
- hsa-miR-330-5p
- hsa-miR-944
- hsa-miR-4667-3p
- hsa-miR-552-5p
- hsa-miR-16-5p
- hsa-miR-2276-3p
- hsa-miR-532-3p
- hsa-miR-4726-5p
- hsa-miR-4772-3p
- hsa-miR-150-5p
- hsa-miR-527
- hsa-miR-3938
- hsa-miR-6508-3p
- hsa-miR-3187-5p
- hsa-miR-642a-5p
- hsa-miR-612
- hsa-miR-518a-5p
- hsa-miR-4640-5p
- hsa-miR-3926
- hsa-miR-8066
- hsa-miR-32-5p
- hsa-miR-1285-3p
- hsa-miR-92a-3p
- hsa-miR-8070
- hsa-miR-5189-5p
- hsa-miR-505-3p
- hsa-miR-128-3p
- hsa-miR-4486
- hsa-miR-330-3p
- hsa-miR-6832-3p
- hsa-miR-218-5p
- hsa-miR-2116-3p
- hsa-miR-183-5p
- hsa-miR-6738-3p
- hsa-miR-1470
- hsa-miR-203a-3p

microRNA set: hematopoietic stem cell migration (GO:0035701)
